Organism: Mus musculus
Source: miEAA, miRWalk Pathways mature

microRNAs (5):
mmu-miR-124-3p, mmu-miR-15a-5p, mmu-miR-24-3p, mmu-miR-34b-5p, mmu-miR-425-5p

microRNA set: P05913 Enkephalin release
